# tRNA-guanosine(34) queuine transglycosylase activity

Organism: Danio rerio
Source: Gene Ontology annotations
Aspect: molecular function
Evidence codes: IBA biological aspect of ancestor; IEA electronic annotation; ISS sequence or structural similarity

Catalysis of the reaction: guanosine34 in tRNA + queuine = guanine + queuosine34 in tRNA.

Genes annotated directly (2):
- qtrt2 (queuine tRNA-ribosyltransferase accessory subunit 2): enables, IEA
- qtrt1 (queuine tRNA-ribosyltransferase 1): enables, IEA; ISS; IBA

Identifier: GO:0008479
Synonyms: eTGT; queuine tRNA-ribosyltransferase; queuine(34) transfer ribonucleate ribosyltransferase; tRNA-guanosine(34) queuine transglycosylase
Parent terms: is a pentosyltransferase activity; is a catalytic activity, acting on a tRNA
